increased circulating alanine transaminase level
Mus musculus (genes given as human orthologs), Harmonizome dataset MPO Gene-Phenotype Associations

increased concentration in the blood of the enzyme which transfers amino groups from l-alanine to 2 ketoglutarate, or the reverse (from l-glutamate to pyruvate); serum concentration is increased in viral hepatitis and myocardial infarction (Mammalian Phenotype Ontology, MP_0002941)

Link: http://www.informatics.jax.org/searches/Phat.cgi?id=MP:0002941
Set type: phenotype
Association: gene-phenotype associations from phenotyping studies of knockout mice
Measurement: association by various assays depending on phenotype

Genes (67):
ABCB4, ACOX1, ANK1, BBS5, BCO1, BCR, BHMT, BMAL1, BPNT1, C3, C5AR2, CCR2, CEBPA, CLEC4G, CRH, CTH, CYP1A1, DDOST, DEGS1, DNM1L, ELK4, ENTPD5, FAIM, FFAR4, FKRP,
GCLM, GLMP, GNA11, GNMT, GSTA4, HADHA, HMOX1, HNF1A, IL22, IL27RA, KPNA1, LDLR, LIF, MC4R, MIR122, MPV17, MST1R, MTA2, NCOA5, NFE2L2, NR0B2, NR1H3, NR1H4, OMA1, PAFAH2,
PHF20, PHYH, PILRA, PROX1, RHBDD3, SIK3, SLC26A1, SLC38A10, SLC5A10, SLCO1B3, SRXN1, TGFB1, TRAFD1, UACA, UNC93B1, WHRN, ZDHHC13
